# resistance to chemicals: decreased (amorolfine)

Organism: Saccharomyces cerevisiae S288C
Source: Saccharomyces Genome Database phenotype annotations

Genes whose perturbation gives this phenotype (1):
- PDR16 (phosphatidylinositol transporter): reduction of function, classical genetics, reduction in the MIC relative to wt cells PMID:25066473

Parent terms: is a resistance to chemicals: decreased
